Inhalant Abuse
Homo sapiens, Rat Genome Database disease ontology annotations

Illicit use of chemicals and products whose vapors can be inhaled to produce a rapid mind-altering effect. Inhalants include aerosols, gases, and volatile solvents that are often inhaled repeatedly to achieve the short-lived intoxicating effect.

Identifier: DOID:9003481
Synonyms: Glue Abuse; Glue Sniffing
Parent terms: is a substance-related disorder
Evidence codes: ISO sequence orthology

Genes annotated directly (1):
- FOS (Fos proto-oncogene, AP-1 transcription factor subunit): ISO PMID:22074881
